PMC3188880__F2
Homo sapiens, Harmonizome dataset PFOCR Pathway Figure Associations 2023

Stat3 interactions in glioma biology (Pathway Figure Optical Character Recognition, )

Study: PMC3188880
Link: https://pfocr.wikipathways.org/figures/PMC3188880__F2.html
Set type: pathway

Genes (7):
IFNG, JAK2, LIF, EBP, STAT3, BMP4, OSM
